sulfate assimilation (GO:0000103)
Homo sapiens, miEAA, GO Annotations indirect mature

microRNAs (20):
hsa-let-7b-5p hsa-miR-100-5p hsa-miR-124-3p hsa-miR-1277-5p hsa-miR-1305 hsa-miR-18a-5p hsa-miR-190a-3p hsa-miR-208a-5p hsa-miR-208b-5p hsa-miR-223-5p hsa-miR-297 hsa-miR-3074-3p hsa-miR-335-3p hsa-miR-3924 hsa-miR-5011-5p hsa-miR-511-3p hsa-miR-567 hsa-miR-574-5p hsa-miR-6867-5p hsa-miR-873-5p
